Insulin secretion
Homo sapiens, miEAA, miRPathDB KEGG mature

microRNAs (11):
hsa-miR-211-5p, hsa-miR-941, hsa-miR-1268a, hsa-miR-4529-3p, hsa-miR-136-5p, hsa-miR-6074, hsa-miR-219a-5p, hsa-miR-4999-5p, hsa-miR-34b-5p, hsa-miR-432-5p, hsa-miR-204-5p
